# sulfite oxidase activity

Organism: Danio rerio
Source: Gene Ontology annotations
Aspect: molecular function
Evidence codes: IBA biological aspect of ancestor; IEA electronic annotation

Catalysis of the reaction: H2O + O2 + sulfite = H2O2 + H+ + sulfate.

Genes annotated directly (1):
- suox (sulfite oxidase): enables, IEA; IBA

Identifier: GO:0008482
Synonyms: sulphite oxidase activity
Parent terms: is a oxidoreductase activity, acting on a sulfur group of donors, oxygen as acceptor
